Organism: Homo sapiens
Source: miEAA, NPInter mature

microRNAs (26):
hsa-miR-3166, hsa-miR-1324, hsa-miR-3155a, hsa-miR-1913, hsa-miR-452-3p, hsa-miR-15b-3p, hsa-miR-3137, hsa-miR-4500, hsa-miR-324-3p, hsa-miR-195-3p, hsa-miR-1184, hsa-miR-6838-5p, hsa-miR-646, hsa-miR-4458, hsa-miR-517-5p, hsa-miR-16-1-3p, hsa-miR-424-3p, hsa-miR-503-5p, hsa-miR-374b-3p, hsa-miR-497-3p, hsa-miR-15a-3p, hsa-miR-1256, hsa-miR-1909-3p, hsa-miR-224-3p, hsa-miR-98-5p,
hsa-miR-3174

microRNA set: ISLR
